Organism: Mus musculus (genes given as human orthologs)
Source: Harmonizome dataset ChEA Transcription Factor Targets 2022
Set type: transcription factor
Association: target gene-transcription factor associations from low-throughput or high-throughput transcription factor functional studies
Measurement: association by data aggregation

Genes (842):
ABCB11, ABCC9, ABT1, ACBD5, ACOT11, ACOX2, ACTA2, ACTB, ACTR3, ACVR2A, ADAMTS10, ADAMTS4, ADAMTSL4, ADCY6, ADCYAP1, ADORA2B, ADORA3, ADRA2C, ADRB2, AEBP2, AFF3, AGBL1, AGGF1, AGPS, AHI1,
AHNAK, AHR, AKAP13, AKAP6, AKR1D1, ALB, ALCAM, ALOX5AP, ALPK2, ANGEL1, ANKRD17, ANKRD44, ANXA4, AP1M1, AP3M2, APBB1IP, APLP2, APOD, ARAF, ARHGAP25, ARHGAP30, ARID1A, ARID3A, ARID5A, ARL13B,
ARL14, ARL6IP1, ARL8B, ARMCX3, ARMCX6, ARPC3, ASGR2, ASPH, ASPRV1, ATF3, ATF7IP, ATP10A, ATP11B, ATP12A, ATP13A3, ATP1B3, ATP2B1, ATP2B4, ATP6V0A1, ATP6V1C1, ATP6V1C2, ATP6V1G3, ATP8A1, ATP8B4, AXIN2,
AZF1, AZIN1, B4GALNT4, B4GALT5, BACH1, BACH2, BATF, BCL10, BCL2L14, BCL3, BCL6, BLM, BNIP2, BRSK1, BTG1, BTG2, BTG3, CACNA1E, CACNB3, CALM2, CAMK4, CAPN1, CAPN2, CASP4, CASP8,
CASZ1, CBLB, CBX4, CCBE1, CCDC122, CCDC63, CCL5, CCNF, CCNG2, CCNYL1, CCR7, CCR8, CD163L1, CD180, CD28, CD2AP, CD40LG, CD44, CD47, CD5, CD52, CD53, CD69, CD83, CD86,
CDC42SE2, CDC50A, CDH17, CDH18, CDKN2B, CDYL, CEACAM16, CENPF, CFAP184, CHAC1, CHD8, CHD9, CHIT1, CHODL, CHORDC1, CHST11, CITED2, CLDN5, CLIC1, CLPB, CLTC, CMAS, CMBL, CMKLR1, CNIH3,
CNIH4, CNOT6L, CNPY1, CNR2, COL16A1, COL17A1, CORO2B, COX18, CPD, CREB1, CREB3L2, CRHBP, CROT, CRYBA2, CRYGN, CSF1, CTDSP2, CTLA4, CTNNB1, CTSS, CUL3, CX3CR1, CXADR, CXCR3, CXCR4,
CYLD, CYP7B1, CYSLTR2, DAB2, DAZL, DDIT3, DDIT4, DDX46, DDX6, DENND1A, DENND1B, DENND4B, DET1, DGAT1, DHRS9, DHX40, DHX8, DNAJC1, DNASE1, DOCK5, DOCK9, DPEP1, DPH5, DPP4, DPY19L1,
DPY19L4, DTX4, DUSP10, DUSP2, DUSP22, DUSP4, DUSP5, DUSP6, DYRK2, DZIP1, ECHDC3, EDF1, EEA1, EED, EFHB, EGR1, EGR2, EGR3, EHD1, EIF2AK3, EMB, EMID1, EMP1, EMP3, ENPP6,
ENTHD1, ENTPD7, EP300, EPHB6, EPN2, ETF1, ETS1, ETV5, EXOC3, EXOC6, EXTL3, EZH2, F12, F2RL1, FABP5, FAS, FASTKD4, FBXO11, FBXO28, FBXW7, FCHSD2, FFAR2, FGR, FKBP5, FKBP9,
FLI1, FNBP1, FNDC1, FNDC3A, FOS, FOSL2, FOXB1, FOXJ1, FOXK1, FOXN3, FOXN4, FOXQ1, FRMD6, FRZB, FSCN1, FTH1, FURIN, FUT7, FYN, GABPB1, GADD45G, GALNT3, GALNT6, GATAD2A, GBP1,
GBP2, GBP6, GCM1, GCNT1, GDF6, GDI2, GGTA1, GIMAP4, GIP, GLCE, GLIPR1, GLIPR1L1, GLRX, GLS, GMEB1, GNA11, GNAQ, GNG2, GNPDA1, GOLGA5, GPNMB, GPR107, GPR12, GPR132, GPR171,
GPR174, GPR55, GRAMD1A, GRAP, GRAP2, GRB2, GRK6, GSE1, GSX1, GTF2A2, GYPC, GZMA, GZMB, HAAO, HBS1L, HCLS1, HDAC4, HECA, HECTD2, HELLS, HEPHL1, HERC1, HGF, HK2, HMG20A,
HMGB1, HNRNPC, HOOK2, HRH2, HSPB9, HTR4, ICA1L, ICAM1, ICOS, ID2, IDE, IER5L, IFNAR1, IFNG, IFNGR1, IFNGR2, IFRD1, IFT57, IGF2BP1, IKZF1, IKZF3, IL10, IL10RA, IL12A, IL12RB1,
IL19, IL1R2, IL20RA, IL21, IL21R, IL22, IL24, IL2RA, IL2RB, IL33R, IL6ST, IL7R, ILDR1, IMPACT, IMPDH1, INCENP, INHBA, INPP4B, IQGAP1, IRF1, IRF2, IRF2BP2, IRF8, ISG20, ISY1,
ITGA11, ITGAL, ITGAM, ITGB1, ITM2B, JAK1, JAK2, JARID2, JAZF1, JPH3, JUN, KBTBD2, KCMF1, KCNA2, KCNC1, KCND2, KCNG1, KCNIP1, KCNJ15, KCNJ6, KCNK2, KIF11, KIF22, KIF3C, KIF5B,
KLF10, KLF13, KLF3, KLF4, KLHDC8A, KLHL24, KLHL25, KLHL7, KLRC1, KLRK1, KNTC1, KPNA4, KRR1, LAIR1, LAMA5, LAMP2, LARP1, LARS2, LATS2, LCP2, LDHB, LDLRAP1, LEFTY1, LEO1, LGALS13,
LGMN, LHX2, LIF, LIX1, LMAN2, LMNA, LMO2, LRCH1, LRPAP1, LRRC25, LRRC3B, LRRC8B, LRRC8C, LTA, LY6E, LYG1, LYZL1, MAF, MALT1, MAML3, MAN2A1, MAP2K4, MAP3K1, MAP3K8, MAP4K4,
MAPK6, MAST3, MC2R, MCM3, MCM4, MCRS1, MCTP2, MDC1, ME2, MED13, MED4, MEF2A, MEN1, METRNL, MEX3A, MGAT4A, MKKS, MLLT3, MLLT6, MMP13, MMP24, MMP9, MMS19, MNDA, MORC3,
MORN3, MRO, MRPL1, MRPL11, MS4A4A, MTMR2, MTMR6, MTRF1, MTX1, MUC1, MYB, MYC, MYCT1, MYL6B, MYLK2, MYO1B, MYO1H, NCAM1, NCOA3, NDFIP1, NDUFS2, NEDD4, NEK6, NFIL3, NFYB,
NINJ2, NMNAT2, NOL10, NOS2, NPL, NPVF, NR3C1, NRBF2, NRN1, NSG2, NSMCE1, NTRK2, NUF2, NUFIP2, NUMB, NUP153, NUP214, NVL, OLIG3, ORMDL3, OSBPL1A, OSGIN1, OSM, OTUD1, OXSR1,
P2RY2, PABPC1, PACS1, PAG1, PANK3, PAQR8, PARD3B, PARP14, PBX1, PCBP1, PCGF6, PCSK1, PDCD1, PDCD1LG2, PDCD4, PDE7B, PDE8A, PDK1, PELI3, PGLYRP2, PHF20, PHGDH, PIGB, PIGC, PIGT,
PIK3R1, PIM1, PITRM1, PLCL2, PLCXD2, PLEKHA4, PLXNC1, PMAIP1, PMP22, PNP, PNPT1, PNRC2, POFUT3, PPM1L, PPP1CC, PPP1R12A, PRDX6, PRELID2, PRIMA1, PRKAR2B, PRKCH, PRKCQ, PRKD2, PRKDC, PRM1,
PRMT5, PROS1, PRP4K, PRPS1, PRSS16, PRSS8, PSD3, PSTK, PTGER4, PTGFRN, PTK2, PTMA, PTPN1, PTPN14, PTPN2, PTPRC, PTPRS, PYHIN1, QTGAL, RAB10, RAB19, RAB27A, RAB39B, RABGAP1L, RAC2,
RAP1A, RAP1B, RAPGEF5, RAPGEF6, RASA1, RASA2, RASGRF1, RASGRP1, RASGRP4, RBBP6, RBM17, RBM39, RBM45, RCBTB2, REL, REST, RETNLB, RFK, RGS1, RGS14, RGS5, RGS8, RNASE12, RNF125, RNF152,
RPH3AL, RPIA, RPL34, RPS21, RPS6KA5, RRAS2, RREB1, RSRC2, RTN4, RUNX3, RYBP, RYR1, S100A10, S100A11, SALL3, SAP18, SART1, SAXO6, SCML4, SCN10A, SEC14L1, SEH1L, SELPLG, SEMA4D, SEPHS1,
SEPHS2, SERPING1, SESN3, SETD1B, SFMBT2, SGIP1, SH2B3, SH2D4A, SH3BP1, SIPA1L2, SIT1, SKAP2, SKIL, SLA2, SLAMF1, SLC12A7, SLC16A10, SLC25A28, SLC25A30, SLC25A33, SLC27A2, SLC35F5, SLC36A1, SLC36A2, SLC37A3,
SLC38A2, SLC44A3, SLC45A1, SLC4A7, SLC4A8, SLC6A19, SLC7A10, SLC9A8, SLC9A9, SLCO3A1, SLCO4A1, SLFN5, SMCHD1, SMG7, SMNDC1, SMURF2, SNAPC3, SNRPE, SOS1, SOX5, SP4, SP6, SPARCL1, SPATA13, SPATA3,
SPATC1, SPINK2, SPN, SPPL2B, SPRED2, SPSB1, SRPK1, SRPK2, SSBP2, SSBP3, SSBP4, ST3GAL1, ST3GAL4, ST3GAL6, STAT1, STAT3, STAT5A, STAT5B, STC2, STK17B, STMN1, STT3B, STYK1, SUB1, SUCLG1,
SUPT4H1, TACC1, TAF12, TAF13, TAF5, TAGAP, TANK, TAOK1, TBC1D1, TBC1D5, TBX21, TCF7, TFRC, TGFBR1, TGM2, THBS1, THY1, TICAM2, TLE3, TLK1, TLR8, TM4SF20, TM9SF1, TM9SF2, TMED10,
TMEM158, TMEM26, TMEM50A, TMIGD1, TMPO, TMPRSS13, TMPRSS6, TNFAIP3, TNFAIP8, TNFRSF21, TNFRSF8, TNFSF15, TNFSF4, TNFSF8, TNIP3, TNS4, TOX2, TPD52, TPST2, TRAF1, TRAF2, TRAM1, TRAT1, TRDMT1, TREM2,
TRIB1, TRIM24, TRIO, TRPC3, TRPM1, TSLP, TSPAN1, TSSK6, TTC1, TTYH1, TXLNB, TXNIP, TYK2, UBD, UBE2H, UBE2L6, UBE2V1, UBQLN4, UBTD1, UQCRFS1, USP8, UST, UTP3, UXS1, VASP,
VCL, VDAC1, VIM, VMA22, VPS13D, VPS37B, VPS54, VWC2, WDR89, WEE1, WFIKKN2, WNK1, WNT11, WSCD2, XBP1, XCL1, XCR1, XIRP1, XPR1, YWHAZ, YY1, ZAP70, ZBTB1, ZBTB10, ZBTB25,
ZBTB38, ZC3H12C, ZC3H12D, ZC3HAV1, ZCCHC14, ZDHHC20, ZFHX3, ZFP36, ZFP36L1, ZFR, ZMIZ2, ZMYND11, ZNRF2, ZNRF3, ZPBP2, ZPLD1, ZSWIM6

Gene set: STAT3-20064451-CD4+T-MOUSE
Study: PMID:20064451
